Organism: Homo sapiens
Source: miEAA, miRWalk Diseases mature

microRNAs (1):
hsa-miR-10b-5p

microRNA set: Neurofibromatosis 1
